# cytoplasm protein quality control

Organism: Macaca mulatta
Source: Gene Ontology annotations
Aspect: biological process
Evidence codes: IBA biological aspect of ancestor; IEA electronic annotation

The chemical reactions and pathways resulting in the breakdown of misfolded proteins in the cytoplasm, which are either targeted to cytoplasmic proteasomes for degradation or protected by chaperones to shield thermosensitive proteins from degradation until conditions allow disaggregation and refolding.

Genes annotated directly (3):
- UBR4 (ubiquitin protein ligase E3 component n-recognin 4): involved in, IBA; IEA
- UBR5 (ubiquitin protein ligase E3 component n-recognin 5): involved in, IEA
- VCP (valosin containing protein): involved in, IEA

Further genes annotated to more specific terms (1):
RNF126

Identifier: GO:0140455
Parent terms: is a protein quality control for misfolded or incompletely synthesized proteins
Child terms with annotated genes: cytoplasm protein quality control by the ubiquitin-proteasome system (3)
